microRNA set: oxidoreductase activity, acting on diphenols and related substances as donors, oxygen as acceptor (GO:0016682)
Species: Homo sapiens
Database: miEAA, GO Annotations indirect mature

microRNAs (7):
hsa-miR-3148, hsa-miR-3153, hsa-miR-324-5p, hsa-miR-4668-5p, hsa-miR-5003-3p, hsa-miR-6733-5p, hsa-miR-6739-5p
